Disease: mitochondrial complex III deficiency nuclear type 5
Species: Mus musculus
Database: Alliance of Genome Resources disease annotations
Description: A mitochondrial complex III deficiency characterized by neonatal onset of severe metabolic acidosis associated with hyperammonemia and hypoglycemia and that has material basis in homozygous mutation in the UQCRC2 gene on chromosome 16p12.
Identifier: DOID:0080114
Synonyms: MC3DN5; UQCRC2-RELATED CONDITION
Parent terms: is a mitochondrial complex III deficiency
Evidence codes: IEA electronic annotation

Associated genes (1):
- Uqcrc2 (ubiquinol cytochrome c reductase core protein 2): implicated via orthology, IEA based on UQCRC2 (Hsa)
